# Pro-Longevity genes

Organism: Danio rerio
Source: GenAge model organisms

Genes (1):
- tert (telomerase reverse transcriptase): manipulation: lifespan decrease up to 60%
